Relations of Homo sapiens SARDH in curated interaction databases, through Pathway Commons

SARDH interacts with ACSM5 (BioGRID) [PMID 33961781]; ADAM7 (BioGRID) [PMID 33961781]; AK4 (BioGRID) [PMID 33961781]; AMACR (BioGRID) [PMID 33961781]; ARHGAP24 (BioGRID) [PMID 36168627]; BCL2L12 (BioGRID) [PMID 33961781]; C9orf163 (BioGRID) [PMID 33961781]; CLEC11A (BioGRID) [PMID 33961781]; DKKL1 (BioGRID) [PMID 33961781]; ETFBKMT (BioGRID) [PMID 33961781]; FAHD1 (BioGRID) [PMID 33961781]; FKBP4 (BioGRID) [PMID 22939629]; FOXD4L6 (BioGRID) [PMID 33961781]; FOXRED2 (BioGRID) [PMID 33961781]; GCAT (BioGRID) [PMID 33961781]; GPR45 (BioGRID) [PMID 33961781]; GZMH (BioGRID) [PMID 33961781]; KLHL14 (BioGRID) [PMID 33961781]; KLK5 (BioGRID) [PMID 33961781]; MRPS2 (BioGRID) [PMID 33961781]; MRPS24 (BioGRID) [PMID 33961781]; MRPS30 (BioGRID) [PMID 33961781]; NAA38 (BioGRID) [PMID 33961781]; NDUFS7 (BioGRID) [PMID 33961781]; NIPSNAP3A (BioGRID) [PMID 33961781].
SARDH interacts with NPM1 (IntAct/BioGRID) [PMID 30021884]; RAMP3 (BioGRID) [PMID 33961781]; RARA (BioGRID) [PMID 30021884]; RASL10B (BioGRID) [PMID 33961781]; RPUSD3 (BioGRID) [PMID 33961781]; SHC2 (BioGRID) [PMID 33961781]; SLC25A10 (BioGRID) [PMID 33961781]; SNX21 (BioGRID) [PMID 33961781]; STPG3 (BioGRID) [PMID 33961781]; TAFAZZIN (BioGRID) [PMID 33961781]; TP53BP1 (IntAct) [PMID 29656893]; TRMU (BioGRID) [PMID 33961781]; UBE2N (BioGRID) [PMID 22939629]; YARS2 (BioGRID) [PMID 33961781]; ZRANB1 (BioGRID) [PMID 35944360].